Transcription factor: ST18 (ST18 C2H2C-type zinc finger transcription factor)
Species: Homo sapiens
Database: ChEA3 tissue library, lymphatic
Content: genes co-expressed with the factor in samples of this tissue

Co-expressed genes (300):
IGHVII-44-3, CDHR4, SPATA31C1, MGC2752, BOLL, KIF6, RP11-566K19.12, CTC-539A10.7, BEND2, SLC19A4P, EFCAB5, LDHBP1, IZUMO2, RP11-209M4.1, AC074019.2, TERB1, HAP1, RP11-77H9.1, RP11-339B9.1, LRRD1, RP11-503N18.5, IGHVII-30-43, FOXL2NB, SAG, AGBL4,
PMCHL1, AC110926.4, RP11-310N16.1, KCNA7, AK7, SCN1A, ZNF157, AC005176.2, AC073065.3, SLC14A2, CFAP107, MRPS17P1, SLC28A2, B3GNT6, FBXW10, NOS1, FRG2, BNIP3P37, RPS2P45, RP11-208P4.1, RP11-382D8.5, TMPRSS11BNL, CFAP97D1, MOBP, BNIP3P28,
GOLGA6L1, RPS20P22, RP1-34L19.1, RP11-809N15.3, RP11-820K3.2, CYP4F8, RP11-691N7.6, CARM1LP, RP11-163E9.1, RP11-597G23.1, RP11-294O2.1, MTND2P12, RPL21P135, WNT9B, RBM22P2, GSTT4, MEIOC, NPFFR1, RP11-586D19.1, AC008686.1, HYPK, XXBAC-BCX105G6.12, AC012454.4, FOXI3, CEACAM22P,
PDE6A, YWHAQP5, LIN28A, TATDN3, CATSPERG, ATG10, AARD, GSDMA, CRX, PRR19, RP11-486A14.1, MKRN9P, CYP3A43, RP1-102G20.2, SLC5A5, NPAP1P3, MTND4P30, GPR82, TMEM130, HMGB1P39, MTFMT, SLC25A21, GRIK2, ZIK1P1, OR7A17,
DIRAS2, MAP3K15, AL354828.1, RP11-346I3.2, RP5-837J1.1, PCDHB1, TMEM145, AL353898.1, ZNF90, AC010886.2, RP5-1000K24.2, VSNL1, BCL2L15, RP11-42O15.2, HMGB1P12, ELOCP33, OR51E2, AC016712.1, RP11-1099M24.7, WDR17, CCDC122, PLA2G2C, CTC-543D15.1, AC108039.1, DNAJC7,
AIMP1P1, SMIM31, ZCCHC7, LAMB4, HNRNPA3P15, RPS6P20, RP3-340H11.2, RP1-182O16.1, RP11-229P13.2, NACA4P, C2orf81, HNRNPA1P40, STAC2, CIBAR1P2, UBE2HP1, FBXO36, ACTG1P9, CNOT4, GFRAL, FBXO48, ZNF556, THAP12P2, NPM1P8, ZFAND6P1, CCDC158,
OPHN1, AL928654.7, PAAF1, HYKK, TARDBPP1, YWHAQP7, TSPAN10, FAM197Y8, PCMTD1P2, RP11-531F16.3, ARHGAP42P5, PTMAP2, LRRC37A7P, CNOT6LP1, ZC3H8, BSND, RP11-777B9.4, DISP2, MAGEA10, TMEM105, SLC52A1, AC019109.1, RP11-344H11.5, SERBP1P3, FRMPD1,
NLRP8, RIOK3P1, PSMD10P2, RP11-624J6.2, PRSS40A, AIPL1, FSCN3, AC009502.1, FRRS1L, OPRD1, GABRG3, RP11-231P20.2, FTLP10, PDE11A, RAD9A, CA6, SDAD1P2, CNNM2, CREG2, RTBDN, RPS15AP25, RPL7P54, RP11-307A17.2, CH17-60O17.11, IGHVII-44-2D,
HSPD1P1, VPS35P1, KRTAP9-6, TVP23C, RPS19, RP11-153I24.5, DEGS2, PCDHGA10, KLC3, CHST5, C1DP2, RP11-804M7.1, SNX6P1, RP4-775C13.1, TARM1, RP11-392C20.1, PCDHA10, TRPM8, HSP90AB6P, RHBG, TMEM52B, MOGAT3, NANOG, CCDC144CP, RP11-512F24.1,
ARMC10, UBBP3, RPL29P25, RP3-476K8.4, RP11-428G5.7, S1PR2, PRR23C, TLK1P1, ATP1A4, RP11-473P24.2, RPLP1P11, AGPS-DT, ATP1B4, OR7E94P, SPACA7, NYAP2, MTCO1P25, SEPTIN7P7, RP1-3E10.2, RP11-270M14.1, NAP1L6P, IGBP1P5, INGX, DSE, LRRC57,
AC005795.1, CMB9-22P13.1, SPINK9, CTC-260F20.3, RP11-44F14.1, HMGB1P21, RP11-744D14.1, HSPD1P3, IZUMO1, PANO1, SLC6A20, ORC6, GDPGP1, IDO2, CNDP1, CTD-2542C24.2, PNLIPP1, CD300LD, HDIP1, RP11-570L14.1, MTCO3P21, DDX50P1, RP11-386I23.1, RPL21P75, TMC1,
BRD7P5, TCEA1P3, AC006026.9, CT55, UQCRHL, POTEJ, TRIM73, RP11-265D20.1, HNRNPA1P54, H3-5, ENSAP1, ANKRD45, PNPLA1, RP11-641A6.5, ZNF738, SLC35E3, CTD-2550O8.5, RP5-961K14.2, SLCO1A2, C2orf80, PPP1R2P5, KCNJ6, LRRC37A5P, POU5F1B, MOG
